Organism: Homo sapiens
Source: Alliance of Genome Resources disease annotations
Evidence codes: IAGP association of genotype and phenotype

Associated genes (1):
- DEAF1 (DEAF1 transcription factor): implicated, IAGP

Disease: Vulto-van Silfout-de Vries syndrome
An autosomal dominant intellectual developmental disorder characterized by delayed psychomotor development, poor expressive speech, and behavioral abnormalities that has material basis in an autosomal dominant mutation of the DEAF1 gene on chromosome 11p15.5.
Identifier: DOID:0070054
Synonyms: autosomal dominant mental retardation 24; autosomal dominant non-syndromic intellectual disability 24; IDDISBAS; intellectual developmental disorder with impaired expressive speech and behavioral abnormalities, with or without seizures; INTELLECTUAL DISABILITY, AUTOSOMAL DOMINANT 24; MRD24
Parent terms: is a autosomal dominant intellectual developmental disorder
